Transcription factor: EN1 (engrailed homeobox 1)
Species: Homo sapiens
Database: ChEA3 tissue library, all tissues
Content: genes co-expressed with the factor in samples of this tissue

Co-expressed genes (300):
EN2 PBX1 EBF3 SLC4A1APP1 DDC CASD1 BEX5 TUBA1C FOXA2 PKIA ANKRD29 CNPY1 RP11-39E3.5 BASP1 TMSB10 STMN2 SYT8 ERC2 PITX3 GAP43 LMX1A CAMTA1 SEMA5B STMN1 RP3-511B24.5
FRMD4A TCEAL5 AARD NCAM1 PBX3 AC009299.4 DBF4P1 RP11-301M17.1 SCN3A PCDHGA6 SOBP PGM2L1 SPTBN5 CHL1 HSP90AA1 HNRNPA1P35 COX7A2 SHISA6 KIAA1549 NEDD8-MDP1 TBC1D3JP TMEFF1 PEG10 ZNF385D ZC2HC1A
ELAVL2 SHH TUBA1A TUBBP2 EXTL1 NTM RPL9 ZNF428 IRS2 POU3F2 GPR62 HSP90AA2P SCRIB RBMS1P1 MSLN VANGL2 AC108925.1 ELAVL4 DDX6 AJAP1 TRIM67 ULK2 PPP1R13L RAB3C CHCHD3
RP11-10G12.2 AC009022.1 ZSWIM1 TPSG1 NSG2 AC019109.1 SLC51A CRHR1 COL2A1 DYNC1I2 U2AF1 SYT4 ZNF536 CPEB3 NREP OPLAH RUFY3 CACNG7 KRT16P6 FRS3 EPHB3 CPSF1 AL354828.2 CDON DCLK1
ZMIZ1 RP13-88F20.1 UBE2QL1 DENND10P1 MDFI AC006026.1 MARCKSL1 RHPN1 LRRC4C NR4A2 GNG3 GRIA3 ZNF807P MIX23P3 MSANTD3-TMEFF1 CCT6B PITHD1 RTN4 USP27X COL1A2 MTATP8P2 ABHD16A KIF1B RBFOX2 CACNB1
RP11-752G15.4 RIT2 LMO4 PCGF2 XKR4 LRCH3 MTND1P15 CELF4 NEXMIF MAP2 TOX3 SPEG TMSB15A EPHB2 ZNF618 GTF2IP1 SBK1 NME6 ZNF462 ZNF691 KLHDC7B NTRK3 LMX1B EFCAB5 ARHGEF33
GPR12 STMN4 AUTS2 DENND2A MROH1 RUNX1T1 PHF2 MAB21L1 ARHGAP39 GRIA1 MTCO3P12 CDH4 ABI2 FAT3 NCALD FOXP4 PCDHB9 GPC2 GPM6A RP11-574K11.31 NPAS3 PCDHB14 SRPK2P1 FZD3 PRDM8
DCLK2 COL22A1 RP11-722G7.1 MYPOP C14orf132 RP4-613B23.5 PDZRN3 RP3-384D21.2 ING4 ABC13-47488600E17.1 TUBB2B STOX2 NKX6-1 ZBTB20 MEX3D TAGLN3 ENC1 ANAPC11 CTD-2014N11.1 MT-ATP8 RBP1 CTD-3214H19.4 ANKRD20A7P SMIM18 CRIPAK
MN1 GS1-393G12.13 PPP1R16A ANKRD36BP1 HEY1 DYNLT2B RP11-849F2.10 BBIP1 RP5-874C20.8 NKAIN1 IRX2 TMEM170B PSPN SLITRK5 PTN RP11-390M11.1 PCDH8 BTBD8 POU3F4 OR4F13P TMEM200C MIX23P1 RPL37A KIF21A DPYSL5
ZDHHC8 PALM2AKAP2 ZYG11B CSRNP3 ZMAT4 SSBP3 MIDN CRIP2 KRT19P2 ZNF423 CTC-281F24.2 PTF1A B3GALT2 GPR157 GRIK1 CDC27P1 RILPL1 GSK3B ARMC10 GCC1 FAM229B ATP5F1E TYW2 AC105052.1 POU3F3
BGN RP11-959F10.5 AC066615.1 BEX3 INSM1 COL27A1 GPR173 ARL6IP1P2 AF131216.1 RPL7AP8 TH SLC25A14 TMEM121B ANKRD11 TMEM132C TUBAP2 CTNNA2 GFRA1 FBXL6 HMGN1P36 MAPK15 KIF18B RP11-15J10.8 EMC3-AS1 CLEC20A
EEF1DP2 PET100 SMIM26 AKR1C5P WIPF3 PPIAL4G PYGO1 KLHL1 SERTAD4 FBN3 OBP2B SEPTIN3 NBEAL1 BEX2 MFGE8 REEP1 LRRC77P PAFAH1B1 NDUFV3 PROSER3 KIFAP3 LRRN2 NDN PPP3CB ZNF469
